Organism: Homo sapiens
Source: Enrichr library BioPlex 2017
Set type: proteins that physically interact with the named protein or belong to its complex
Resource: http://bioplex.hms.harvard.edu/

Genes (17):
NEUROG3, VPS28, FZD10, APBB1, VIPR2, ISLR, ARHGAP1, PNKD, NME2P1, SETMAR, COMTD1, MAPK8IP1, CD2AP, PAK1, CDH19, SIGLECL1, VWA5A

Gene list: SETX
